Organism: Homo sapiens
Source: Harmonizome dataset WikiPathways Pathways 2024
Set type: pathway
Association: protein-pathway associations from curated pathways
Measurement: association by literature curation

Genes (12):
SEPTIN2, RDX, RACGAP1, MYL2, AFAP1, MSN, RHOA, ANLN, KIF23, RAB35, OCRL, EZR

Gene set: PtdIns 4 5 P2 in cytokinesis pathway
Link: https://www.wikipathways.org/pathways/WP5199.html
